GO term: borate export across plasma membrane
Species: Schizosaccharomyces pombe
Database: Gene Ontology annotations
Description: The directed movement of borate from inside of a cell, across the plasma membrane and into the extracellular region.
Identifier: GO:0140159
Parent terms: is a borate transmembrane transport; is a export across plasma membrane
Aspect: biological process
Evidence codes: ISO sequence orthology

Genes annotated directly (1):
- bor1 (HC03 family inorganic anion exchanger): involved in, ISO
